Organism: Mus musculus
Source: Alliance of Genome Resources disease annotations
Evidence codes: IEA electronic annotation

Associated genes (1):
- Atp1a2 (ATPase, Na+/K+ transporting, alpha 2 polypeptide): implicated via orthology, IEA based on ATP1A2 (Hsa)

Disease: developmental and epileptic encephalopathy 98
A developmental and epileptic encephalopathy characterized by onset of seizures in the first decade associated with variable global developmental delay that has material basis in heterozygous mutation in the ATP1A2 gene on chromosome 1q23.
Identifier: DOID:0070384
Synonyms: DEE98; early infantile epileptic encephalopathy 98
Parent terms: is a autosomal dominant disease; is a developmental and epileptic encephalopathy
